Organism: Homo sapiens
Source: ChEA3 tissue library, muscle
Content: genes co-expressed with the factor in samples of this tissue

Co-expressed genes (300):
HOXD10, HOXD9, HOXD12, HMX1, HOXA13, EVX1, PRAC2, NUDT10, ENTPD3, ELOVL2, HOXD13, EVX2, CLPSL2, RSPO4, ADAMTS20, RSPO2, PLAC1, HOXB8, SULT4A1, SLC39A2, RAC3, HNRNPA1, GGT1, CDX2, LIN28B,
EFNA2, KCNQ2, LRFN5, CTAGE3P, HOXB9, LBR, ST6GALNAC3, HTR1E, GFRA3, JAKMIP1, ATP12A, THOC3, SST, ATP7B, MDK, CELSR3, ENTREP2, ZIC3, GPR20, IQGAP2, SNRPB, DUSP9, KCNK1, CDT1, TCOF1,
SMIM45, CALCB, RP11-84C10.1, CDC7, PCDH17, SEZ6L, RBM11, CDCA7, CAMKV, CDC25A, MIS18A, LY6G6D, FLT1, PHGDH, RFC3, MAPK8IP2, AKAP4, DNMT3B, ZIC5, SMARCD1, DLGAP3, SLC7A3, RPS2, RP5-862P8.2, CDK1,
FGFR2, RRM2P3, DSG2, MERTK, FAM89A, ELSPBP1, RRP1B, POLD1, RNASEH2A, PALM3, NHLH2, MAD2L1, ZIC2, TTLL6, AFAP1L2, IL2RB, LINGO1, BATF3, SEPTIN3, TLE3, RNF138, EXO1, PTBP1, CKMT1A, FANCA,
ARSI, CKMT1B, ESPL1, BEND4, TOMM20, PRSS16, NMU, NKX2-8, FIGNL2, LRRC3, C2CD4C, RAD54L, PITX2, CDC6, LIMD2, CDCA5, FANCI, TBX4, HOXB13, HMX2, DRD2, RPS4X, NUP205, GAL, RDM1,
BARHL2, GALNT8, HMGN1, SPDYC, TIMELESS, PRDM13, CHTF18, RP11-746P2.3, TICRR, CRYGD, RMI2, CDC45, MNX1, MCM2, KCNK5, NCAPG2, GNG13, HDAC1, JPT2, FBL, UNC5C, FOXA3, TIAM1, RFC5, FBXO5,
MZT1, SULT1C4, DTL, KLRG2, TP53, SEZ6L2, TUBB2B, DLK2, PKN3, PDZD4, MYBL2, HNRNPAB, BLMH, SCML2, TMEM63C, GTSE1, PKMYT1, ASF1B, ARHGAP19, NKX2-4, AGBL5, EDARADD, F12, CTBP2, SRSF9,
FANCG, HOXA11, ZNF503, AURKB, SPIN4, GMNN, CPNE8, PAX2, SYT10, LCN9, RECQL4, H2AJ, RCC2, KHDRBS1, LIN28A, BLM, CENPH, SNRPA, MCM4, DONSON, ABCA4, MAP7D2, GSTM3P1, KIF5C, LIG1,
AC009014.3, SPINDOC, KHSRP, YWHAE, GLA, GINS1, ZWINT, RFC2, MYT1, MAD2L2, KDR, ACTG1, RPL8, RP11-423H2.1, CRHR1, DADB-110M10.7, XXBAC-BPG32J3.19, UNC5A, RPL36A, RPP25, PTGES3, SSRP1, PAICS, ESX1, B4GALT6,
PHF21B, ZDHHC22, SHISA8, ECEL1P1, FEN1, NKX2-2, APBA2, KIF26A, TYMS, CCT4, RPS6KA1, HBQ1, PRAC1, EIF2S3, DHFR, HIC2, GFI1, PRPF19, HMGN1P35, TROAP, CNOT6, BORA, MARCKSL1, SP9, MCM3,
NR5A1, CBX2, RHOV, GRK6, PLK1, NEMP1, PARP1, DLL3, FOXG1, PMP22, MORF4L2, ERLEC1P1, B4GALNT4, NCAPD3, PFN1P9, PMAIP1, SYNGR4, TLX1, RP11-393M18.5, PCNA, E2F5, RPL7A, DLX4, GLO1, OLIG2,
TMEM278, RUMY2, CLDND1, HPRT1, REN, CRB2, AGK, MSH6, SMARCB1, PRELID1P1, NUS1, RP11-3L10.3, NT5DC2, SALL4, SLC35B4, RUMY4, NRP2, CDK2, CSNK1E, RPL18, SH3BP1, SMC1A, NCAPH, GPR63, MCM10

Transcription factor: HOXD11 (homeobox D11)
